Organism: Homo sapiens
Source: DoRothEA, low-confidence levels D and E
Confidence scale: A (highest, curated) to E (lowest, predicted from motifs or co-expression)

Confidence E, positive mode of regulation (498):
TBC1D2B, SLC17A1, VWC2, H3C13, NEU1, CLDN2, TLE3, LCA5L, FCAMR, SRI, C18orf32, DEXI, DCAF11, CYBRD1, STAMBP, INHBA, TMPRSS15, PIP5K1B, TECTA, SLC38A1, ARHGAP24, APOL6, SYT14, RAB3GAP1, IRX2,
UMOD, SLN, AMPH, RFTN1, SUCLG2, PNPO, SLC17A2, CDSN, NCAPG2, SOX3, PRP4K, ELMO1, LIMK2, IFI6, MAP1S, YIF1B, METTL17, TP53BP1, KIF5B, ABCA7, JAM2, CSNK1G1, STON2, TTC3, EMX2,
ZNF493, LONRF1, CFAP65, RSAD2, MYCBP2, SCN8A, VPS39, BCAT1, ABCC11, MGRN1, SLC35F4, CEP76, MAGEE1, TMEM200B, SAMHD1, AMBRA1, MYH3, NOVA1, ACSF3, CALCOCO1, TTLL7, STARD9, ELP1, TMEM69, AOAH,
ABCA6, PDE4C, PRPS1L1, USP9Y, HTRA4, GOLT1B, ARID4B, PIAS4, ADD1, GAS7, OR13C4, KATNAL2, GNG8, REX1BD, SGIP1, NKAPD1, CLSTN3, NFXL1, PDE4DIP, AGPAT4, RCN3, PSMB1, BCAS3, NFATC4, ALDH1A2,
FHOD3, LMBRD2, VGLL4, HMGA1, BET1, TTBK2, NRG1, NPPB, SLC7A8, GPR143, STS, TRAF3IP2, ALLC, HMMR, UHMK1, C1orf216, TSGA13, MALT1, LRRC2, REG1B, TRIM31, PFDN4, SLC25A19, TLR4, RPS6KB1,
ANG, CHD1, ADH1B, SYNE3, NXT2, ZNF556, H2BC5, HDHD2, GRAP2, MRPL51, TMOD2, CEMIP2, NAGPA, TIMP2, FAS, UPF1, MSL1, SLFN12L, MLLT6, HMX3, CNRIP1, ARHGAP18, COL28A1, PEPD, APIP,
VPS54, GRAMD1C, ARFGEF3, HMGN1, TBC1D4, ATP6V0A4, PTH2, DPP4, STAT2, KCNT2, COLQ, MDGA1, RICTOR, YWHAQ, FOXC1, MICAL1, AQP9, LRCH4, ITGA1, APP, MEOX1, LDAH, MS4A6E, H2AC8, MAGEF1,
SLC7A7, MRRF, PLSCR4, RANBP9, ENAM, AFG2B, ISCA1, SPTLC2, PRAC1, MSH6, IFT172, PCDH15, WDR35, RNF133, OR10H3, TCP1, ZNF718, P3H1, COQ10B, EFS, EGFLAM, DAND5, ITGBL1, DMD, H3C8,
SYNE1, SZT2, WIPF1, ADAMTS10, DHX35, BRINP2, PRKG1, HSPBAP1, EBP, CSN1S1, MYH9, KLF8, CA14, PSORS1C2, CDK8, TMEM91, AGAP4, ZNF644, OR52A5, GAB1, SOSTDC1, PIWIL2, ZNF655, PRDM8, GSK3B,
FAT4, FOXD1, NOX4, STIM2, RIMS1, LAPTM4A, OR2L3, ABTB3, PANK1, CRYL1, CLLU1, HOXC6, GDI2, CREBRF, SEC14L1, DPP8, TOX2, CDHR1, MAPK8, MIGA2, PLAAT3, ZIC5, GCDH, LINC02914, C6orf62,
CLIP3, BLOC1S5, PRSS3, PIK3C3, CHRD, TRDMT1, SCN4B, MLLT3, CNTNAP5, ACAN, CEP350, PARP2, FAM186A, FRMD4A, HOXD4, OR13A1, ARHGEF18, GJD4, SHCBP1, NUCB2, SGCE, TNRC6C, FBXO25, PURG, NKAIN4,
ALDH1B1, APBA2, GABRA4, SELENOO, OSCP1, LARP1, ARMCX1, INSC, LRCH2, CCT8, UTY, SSX3, CDO1, OR2L5, ZNF382, VMA22, TBC1D20, KCNA1, ESRRB, CLASP1, DHRS7C, HERC4, SCIMP, DKK2, CRISPLD1,
GOLGA8R, DICER1, HIVEP3, OTOR, GOLGA8O, EML6, COL10A1, PLAA, BLTP1, HFE, TNNC1, HLA-DQA2, EBF3, OR10H4, CYP3A43, MAP3K8, CEP126, NANOGNB, OR52W1, OR2H1, CALM1, CTSK, DIRAS3, CNGB3, UBR3,
GPBP1, TGM3, TUBGCP4, GIP, ILF3, ZNF337, SGMS2, STAT1, PRAC2, LRRC4B, RERG, OR2L2, ARHGEF25, MYBPC1, DELE1, ITGA7, TPD52, VWA3A, STK35, XG, NCAPD2, PNRC1, WDR25, RUNX2, ETFA,
ATP9B, GNGT1, OVCH2, VPS13A, MFAP3L, LTBP1, C11orf58, AKT2, C17orf78, OR9Q2, PDZD2, NAV1, GRK6, CPEB4, ASB8, MARCKS, PTPN13, CMA1, MCM9, PSME3, KCNJ13, FBXL7, KIF6, SMTNL2, MPZ,
RARRES2, CHD3, OR13C3, CAPS2, ANAPC4, TBX15, CLK3, MEOX2, PICALM, MED8, SATB2, DSG1, SND1, HIPK3, ACSL1, NPM2, MPPED2, DTHD1, ANKRD28, IRX2-DT, GLI2, FOXP2, DTD1, TMEM161A, HSPA9,
TBC1D10A, PRDM10, FRMPD3, DCP1A, IFNA16, UGT2B15, EOMES, HEPACAM, EIF4G3, ARL4A, ANKLE2, GUF1, RPS27A, NUDT7, OR2J3, RNF150, GRK5, MAGEB1, OR2L8, CEMP1, ZMYND11, STIL, USP1, MITF, ZNF713,
SLC18A1, PRPF8, ATP6V0A1, OR2J2, LRRC23, RTBDN, ANGPTL5, L3MBTL4, TESK2, FZD2, ARL16, CHRNB1, UGT2B17, SLC5A12, KDM4C, GSTK1, PDE4D, TRO, TMEM256, KRT23, COPA, RMDN2, DNAH6, KLF14, C1S,
SERPINI2, RSRC1, AKAP9, AKT3, GOLM1, CATIP, NMRK1, SSX4B, DMRT3, LAMB2, GABRG1, C1QL1, VTI1A, VCX3B, ZEB1, SLC35D1, C1orf122, KL, ZNF517, SEC31A, PEAK1, SLC24A5, FGF9, PRRX1, FAM174C,
KRT80, RECQL, CNGA3, TBX18, PIK3C2A, MYSM1, DPP6, TAL1, LMO2, KRT25, DNTTIP2, CYB5B, NRL, PRG4, B9D2, VPS8, ZNF280D, VCX3A, RYR1, SFXN3, EVC2, TENT5A, SPHK1

Transcription factor: SHOX2 (SHOX homeobox 2)
